premature mammary gland growth during pregnancy
Mus musculus, Mouse Genome Informatics, Mammalian Phenotype annotations of single-gene genotypes

faster progression of the extensive and rapid branching of the mammary ducts, expansion of mammary epithelium in the stroma between the ducts with or without abnormalities in nipple maturation in preparation for lactation

Identifier: MP:0012073
Parent terms: is a abnormal mammary gland growth during pregnancy

Genes whose perturbation gives this phenotype (1):
- Mir193b (microRNA 193b): Mir193b<tm1.2Mam>/Mir193b<tm1.2Mam> PMID:25236432
